Phenotype: impaired touch escape response
Species: Mus musculus
Database: Mouse Genome Informatics, Mammalian Phenotype annotations of single-gene genotypes
Description: impaired ability of an animal to respond to the approach of a human hand by fleeing from it, including fleeing only after a touch or stroke, or not responding to touch by fleeing
Identifier: MP:0012002
Parent terms: is a abnormal touch escape response

Genes whose perturbation gives this phenotype (1):
- Gena353: Gena353/Gena353<+>
